GO term: positive regulation of endosome to plasma membrane protein transport
Species: Canis lupus familiaris
Database: Gene Ontology annotations
Description: Any process that activates or increases the frequency, rate or extent of endosome to plasma membrane protein transport.
Identifier: GO:1905751
Synonyms: up regulation of endosome to plasma membrane protein transport; up-regulation of endosome to plasma membrane protein transport; upregulation of endosome to plasma membrane protein transport
Parent terms: is a positive regulation of intracellular protein transport; is a positive regulation of protein localization to plasma membrane; is a regulation of endosome to plasma membrane protein transport; is a positive regulation of endocytic recycling
Regulates: positively regulates endosome to plasma membrane protein transport
Aspect: biological process
Evidence codes: IEA electronic annotation

Genes annotated directly (1):
- AKAP5 (A-kinase anchoring protein 5): involved in, IEA
